ischiocoxopodopatellar syndrome
Rattus norvegicus, Rat Genome Database disease ontology annotations

A dysostosis characterized by hypoplasia or aplasia of the patellas and various anomalies of the pelvis and feet that has material basis in heterozygous mutation in the TBX4 gene on chromosome 17q23.2.

Identifier: DOID:0111382
Synonyms: congenital coxa vara, patella aplasia and tarsal synostosis; coxopodipatellar syndrome; coxo-podo-patellar syndrome; coxopodopatellar syndrome; ICPPS; ischiocoxopodopatellar syndrome with or without pulmonary arterial hypertension
Parent terms: is a autosomal dominant disease; is a synostosis; is a Coxa Vara
Evidence codes: ISO sequence orthology

Genes annotated directly (1):
- Tbx4 (T-box transcription factor 4): ISO from CTD; ISO from OMIM; ISO from ClinVar PMID:15106123
